Organism: Homo sapiens
Source: Enrichr library Rummagene kinases
Set type: gene sets mined from supplementary tables of open-access papers
Resource: https://rummagene.com/

Genes (169):
ACTL6B, ACTR5, ACTR8, ARID1A, ARID1B, ASH1L, CARM1, CDYL, CHD2, CHD3, CHD4, CHRAC1, CREBBP, DNMT1, DNMT3A, DNMT3B, DOT1L, EHMT1, EHMT2, ELP3, EP300, EZH1, EZH2, FBXO10, GTF3C4,
HAT1, HDAC1, HDAC10, HDAC11, HDAC2, HDAC3, HDAC4, HDAC5, HDAC6, HDAC7, HDAC8, HDAC9, HIF1AN, HINFP, HR, HSPBAP1, ING1, ING2, ING3, ING4, ING5, INO80, INO80B, INO80C, INO80D,
INO80E, JARID2, JMJD1C, JMJD4, JMJD6, JMJD7, JMJD8, KAT2A, KAT2B, KAT5, KAT6A, KAT6B, KAT7, KAT8, KDM1A, KDM1B, KDM2A, KDM2B, KDM3A, KDM3B, KDM4A, KDM4B, KDM4C, KDM4D, KDM4E,
KDM4F, KDM5A, KDM5B, KDM5C, KDM5D, KDM6A, KDM6B, KDM7A, KDM8, KMT2A, KMT2B, KMT2C, KMT2D, KMT2E, KMT5A, KMT5B, KMT5C, MBD1, MBD2, MBD3, MBD4, MCRS1, MECP2, MTA1, MTA2,
MTA3, NAT10, NCOA1, NCOA3, NFRKB, NSD1, NSD2, NSD3, OGA, PHF2, PHF8, PRDM2, PRDM7, PRDM9, PRMT1, PRMT2, PRMT3, PRMT5, PRMT6, PRMT7, PRMT8, PRMT9, RBBP4, RBBP7, RING1,
RIOX2, RUVBL1, RUVBL2, SETD1A, SETD1B, SETD2, SETD3, SETD4, SETD5, SETD6, SETD7, SETDB1, SETDB2, SETMAR, SIRT1, SIRT2, SIRT3, SIRT4, SIRT5, SIRT6, SIRT7, SMARCA1, SMARCA4, SMARCA5, SMARCC1,
SMARCC2, SMARCD1, SMARCD2, SMARCD3, SMYD1, SMYD2, SMYD3, SMYD4, SMYD5, SUV39H1, SUV39H2, TAF1, TAF1L, TET1, TET2, TFPT, UCHL5, UTY, YY1

Gene set: PMC9684080-41586 2022 5202 MOESM7 ESM.xlsx-cmgs-CMG CASK
Study: PMC9684080
